# fertility reduced WBPhenotype:0001384

Organism: Caenorhabditis elegans
Source: WormEnrichr library Phenotypes WormBase 2018
Set type: genes associated with a phenotype

Genes (42):
acdh-10, age-2, cav-1, cyp-13A4, ddo-1, ddo-2, drh-3, dyn-1, eaf-1, eat-3, egl-45, fah-1, fat-6, fat-7, hars-1, hda-3, hrpa-1, hsf-1, ifg-1, lin-35, lin-38, mdt-15, nol-6, npr-4, osm-1,
pept-1, prg-1, rars-1, rpn-10, rrf-3, rsks-1, rsp-6, sbp-1, sna-1, spe-47, spe-6, sup-9, thn-1, tiar-1, ubl-5, vang-1, zyg-5
